GO term: positive regulation of synaptic vesicle exocytosis
Species: Drosophila melanogaster
Database: Gene Ontology annotations
Description: Any process that activates or increases the frequency, rate or extent of synaptic vesicle exocytosis.
Identifier: GO:2000302
Parent terms: is a positive regulation of neurotransmitter secretion; is a positive regulation of regulated secretory pathway; is a regulation of synaptic vesicle exocytosis
Regulates: positively regulates synaptic vesicle exocytosis
Aspect: biological process
Evidence codes: IMP mutant phenotype

Genes annotated directly (1):
- BicD (Bicaudal D): involved in, IMP PMID:20111007
